# xrn2

Organism: Homo sapiens
Source: Harmonizome dataset GeneRIF Biological Term Annotations
Set type: biological term
Association: gene-biological term associations from literature-supported statements describing functions of genes
Measurement: association by literature curation

5'-3' exoribonuclease 2. This gene shares similarity with the mouse Dhm1 and the yeast dhp1 gene. The yeast gene is involved in homologous recombination and RNA metabolism, such as RNA synthesis and RNA trafficking. Complementation studies show that Dhm1 has a similar function in mouse as dhp1. The function of the human gene has not yet been determined. Transcript variants encoding different isoforms have been noted for this gene; however, their full-length nature is not known. [provided by RefSeq, Jul 2008] (NCBI Entrez Gene Database, 22803)

Genes (11):
CPSF3, EGR1, EXOSC10, HNRNPK, MIR122, MTOR, NONO, RPRD1B, SETX, SFPQ, XRN2
